ZNF446 (zinc finger protein 446)
Homo sapiens, ChEA3 tissue library, all tissues

Content: genes co-expressed with the factor in samples of this tissue

Co-expressed genes (300):
FZR1, ACP4, OR6L2P, GGCX, WFIKKN1, TIGD5, E4F1, PEX39, CIMAP1A, DMPK, RECQL4, RTEL1-TNFRSF6B, AJM1, LENEP, MSLNL, P2RY11, RCE1, NTN3, DNASE1L2, CSNK1D, RNF225, LRRC24, KAZALD1, ZNF79, CIMAP1B,
FSCN2, BEST1, COX20, MAP3K12, ARHGDIA, B3GALT4, SPSB2, IFFO1, MCCD1, AC004980.7, JMJD8, TAS1R3, FOXD4L4, RXFP4, GPR179, RAB11FIP3, CTB-60B18.10, ZNF276, GSTT1, TRIM41, RNF224, ZNF324, HEXIM1, RP11-69H7.2, DNAAF8,
HSD17B1P1, RABL6, EME2, CTU2, FREY1, TMEM184A, ANTKMT, FOXD4L3, ST3GAL2, MCRIP2, GGA3, TMEM120B, TMC5, MSH4, KRT87P, KRT8P29, CGB7, CBFA2T2, MLST8, SLFNL1, IL17C, MFSD12, SLC33A2, BRICD5, CFAP410,
ACTL11P, HAGHL, CTD-2521M24.13, RAB26, ZNF646, ZSWIM4, MC1R, PTGER1, PRR25, TEDC2, FDPSP8, ARFGAP2, SLC27A1, SLC34A3, TEX2, METRN, CICP16, ZNF629, PAQR4, AC006014.8, RP11-551L14.7, CSPG4P11, SLC9A5, GLI4, ZNHIT2,
P2RX2, FOXD4L1, DNAH17, CA15P1, MRNIP, PRSS53, TMPRSS9, RP5-935K16.2, DOHH, CCDC57, LZTR1, SPHK2, C11orf91, KBTBD4, TLCD1, SURF6, CACTIN, ACBD4, C8orf82, MZF1, SLC25A10, FBXL9P, RP11-152F13.13, PLEKHG6, SLC35B2,
ZBTB12, PANO1, MAPK15, UFSP1, ZNF831, QRFP, MPI, NQO2, MROH2A, DRC9, CHRNG, SENP3-EIF4A1, MST1, MED16, DUS1L, RPL15P4, ZNF814, GLIS2, HSD17B1, CDT1, POMZP3, GIPC3, CCDC24, LRFN4, PTOV1,
RAB40C, AC005488.11, RP4-816N1.8, GMPPB, RHOF, SMPD3, AP000721.4, FAM131A, FRMD7, PLCH2, CSPG4P10, ARMC7, C20orf204, PDF, VSTM5, RHOBTB2, CIAO3, SPATA2L, DBP, ENPP7, ARHGAP39, NSUN5P1, SLC25A35, WDR24, RNF40,
ZBTB45, RP11-216N14.5, HCFC1R1, DVL2, SLC46A1, AVPR2, FKBP6, SLC16A11, IL3RA, ARHGEF18, KLB, KCNK7, LRWD1, PHOX2A, GBX1, NKPD1, TBL3, PPP1R35, NDUFB10, TLCD3A, TAF6L, PGP, ZNF740, AMH, ZNF213,
CARD14, GRIN3B, FLAD1, ZNF8-ERVK3-1, SLC38A10, RP11-22B23.2, FAAP100, INPP5E, SLC10A5, TSPAN31, MAMDC4, SEC14L2, SLC68A1, EMG1, SARM1, TRIM52, AC145212.2, CCDC78, ZNF687, VWA5B2, SLC50A1, SGSH, RRP7A, ZNF580, SLC67A1-AS,
RSPH6A, VPS9D1, ASB6, LCAT, PPP1R26P1, FOXM1, KRABD2, CTD-2105E13.6, SIGLEC16, SPIRE2, IL9RP3, SAMD11, PYCR3, POLR3H, CPTP, RP11-339B21.8, RP11-488L18.3, LRRC14, NAXE, BEST4, DBNL, SPSB3, GPAA1, HDAC10, BCRP2,
MTX1LP, CTD-2550O8.5, CPSF4L, DDX11L5, COX6B2, SIGLEC11, CHRND, SAMD14, IQCC, BANF1P2, THPO, KCTD13, SFXN2, SLC25A22, TEX22, ARRDC1, SPATC1, HYPK, NEIL1, CHRNB2, HPDL, SETD1A, MCMDC2, CAMTA2, TSSK5P,
STK11, ECI1, SSR4P1, C20orf144, DGCR8, MROH1, CUL9, PANK2, IQCN, CHMP2A, SCAND2P, CTC-281F24.5, RP11-480G7.2, SH3PXD2A, TGIF2P1, LBHD1, SNF8, PKMYT1, SNX32, WASH6P, CIRBP, DCST2, ENOSF1, ANKS3, NDUFB9P1
